# developmental and epileptic encephalopathy 28

Organism: Xenopus tropicalis
Source: Alliance of Genome Resources disease annotations
Evidence codes: IEA electronic annotation

A developmental and epileptic encephalopathy characterized by onset in the first months of life of refractory seizures, severe axial hypotonia, and profoundly impaired psychomotor development that has material basis in homozygous or compound heterozygous mutation in the WWOX gene on chromosome 16q23.

Associated genes (1):
- wwox (WW domain containing oxidoreductase): implicated via orthology, IEA based on WWOX (Hsa)

Identifier: DOID:0080452
Synonyms: DEE28; early infantile epileptic encephalopathy 28; EIEE28
Parent terms: is a early infantile epileptic encephalopathy; is a autosomal recessive disease; is a developmental and epileptic encephalopathy
